# regulation of protein K48-linked ubiquitination

Organism: Mus musculus
Source: Gene Ontology annotations
Aspect: biological process
Evidence codes: IEA electronic annotation; ISO sequence orthology; ISS sequence or structural similarity

Any process that modulates the rate, frequency or extent of protein K-48-linked ubiquitination, a protein ubiquitination process in which a polymer of ubiquitin, formed by linkages between lysine residues at position 48 of the ubiquitin monomers, is added to a protein. K48-linked ubiquitination targets the substrate protein for degradation.

Genes annotated directly (1):
- Tcf25 (transcription factor 25 (basic helix-loop-helix)): involved in, ISS; IEA; ISO

Further genes annotated to more specific terms (5):
- Birc2 (baculoviral IAP repeat-containing 2)
- Gabarap (gamma-aminobutyric acid receptor associated protein)
- Nmi (N-myc (and STAT) interactor)
- Ppia (peptidylprolyl isomerase A)
- Trim44 (tripartite motif-containing 44)

Identifier: GO:0061945
Parent terms: is a regulation of protein polyubiquitination
Regulates: regulates protein K48-linked ubiquitination
Child terms with annotated genes: negative regulation of protein K48-linked ubiquitination (2); positive regulation of protein K48-linked ubiquitination (3)
